Gene list: Ganglioside GM1 (d18:0/16:0)
Species: Homo sapiens
Database: Harmonizome dataset HMDB Metabolites of Enzymes
Link: http://www.hmdb.ca/metabolites/HMDB11877
Set type: metabolite
Association: protein-metabolite associations by manual literature curation
Measurement: association by literature curation

Genes (43):
B3GALT4 B3GALT5 B3GNT5 CD1A CD1B CD1C CD1D CD1E CPTP GBA2 GBGT1 GLTP GLTPD2 GM2A GPAA1 LBP NEU3 NPC2 PIGA PIGB PIGC PIGF PIGG PIGH PIGK
PIGL PIGM PIGN PIGO PIGP PIGQ PIGS PIGT PIGU PIGV PIGW PIGX PIGY PIGZ PLEKHA8 PLEKHA8P1 ST3GAL5 ST8SIA1
